# negative regulation of vascular associated smooth muscle contraction

Organism: Rattus norvegicus
Source: Gene Ontology annotations
Aspect: biological process
Evidence codes: IEA electronic annotation; IMP mutant phenotype; ISO sequence orthology

Any process that stops, prevents or reduces the frequency, rate or extent of vascular smooth muscle contraction.

Genes annotated directly (5):
- Arhgap42 (Rho GTPase activating protein 42): acts upstream of or within, ISO
- Dock4 (dedicator of cytokinesis 4): involved in, IEA; ISO
- C3 (complement C3): involved in, IMP PMID:31070083
- Dock5 (dedicator of cytokinesis 5): involved in, IEA; ISO
- Stub1 (STIP1 homology and U-box containing protein 1): involved in, IMP PMID:19237536

Identifier: GO:1904694
Synonyms: down regulation of vascular smooth muscle contraction; down-regulation of vascular smooth muscle contraction; downregulation of vascular smooth muscle contraction; negative regulation of vascular smooth muscle contraction
Parent terms: is a regulation of vascular associated smooth muscle contraction; is a negative regulation of vasoconstriction; is a negative regulation of smooth muscle contraction
Regulates: negatively regulates vascular associated smooth muscle contraction
